Organism: Homo sapiens
Source: TFLink, small- and large-scale evidence

Targets (816):
VGLL4, KBTBD4, ATP6V1G2, WDR76, TRMT2A, KAT6B, FBXL5, BRMS1L, CEP112, TMEM222, FZR1, LSG1, INTS12, RP2, DDX3X, ZNF561, RPL22, NKAPD1, CHFR, CLPTM1, YWHAB, ZNF76, COMTD1, CARS2, RAD17,
SDE2, CECR2, SCAP, PIF1, PEF1, NAGK, ENDOV, TRABD, AVPI1, KCNJ4, POLR3H, SND1, ITGB1BP1, PPP2CA, DPCD, MTHFD1, PPCDC, RPS20, CIMAP3, NFATC4, ETS2, LMF1, VSIG10, GTPBP3, PPP2R2A,
PRORP, DYNLT1, CHEK1, KRT8, SLC25A45, CACNB1, LSR, CHMP3, GPX1, UTP3, ZNF503, NDUFS3, PUF60, BRPF1, GOLT1B, ZNF205, MRPL28, PTMS, AMN1, FBXW8, NRAS, FAM241B, BBS1, TTC4, ATRIP,
HSPE1, SMAD2, MIB1, AHCYL2, USP32, ADGRE5, MAD2L2, RIF1, SF3A3, ADAT2, TRIB1, TPT1, NEURL2, PIM1, EFCAB14, LRRC57, CREBL2, GATAD2B, SLC25A53, ZNF585B, MTMR9, TMBIM6, C1orf159, PEMT, RSRC2,
CATSPERG, PARP4, SELENOW, SLX9, SDHAF3, SETD5, TNNT1, GNAL, HIRA, HMGB1, PAFAH1B2, EME1, ZC3H4, EIF2S3, RPL37A, PCID2, RAD51, PKMYT1, MRPL48, NCAPH2, XKR6, VEZT, PCLAF, PDAP1, MIB2,
SLC33A1, APOOL, CALM2, ASAP3, AK6, EXD2, VARS2, UBB, CMSS1, CD2BP2, NDUFB7, SNIP1, SCFD1, GNB2, PDCD6, SAMD4B, OCC1, INO80C, MRPL44, C19orf38, IPO4, PPP2R1A, LYPD5, PFKL, NFKBIL1,
INKA2, GOLM2, CENPQ, ERBB3, CELSR1, MTHFD1L, SLC39A3, SPATA33, TNFAIP8, WASF2, MMUT, VTN, KLC1, ZCCHC24, COASY, WTAP, SCAPER, FEM1B, NCAM1, MCM7, TRDMT1, GSPT1, MARCHF8, TJP3, HNRNPK,
RBM3, CCDC97, XPNPEP3, RAD52, CCDC88A, RECQL, CCT8, PDE6D, MCEE, PRELID2, TRIP4, SAE1, AGGF1, KCTD5, TMEM181, GGNBP2, HNRNPD, COPS5, KIAA1586, ABCC10, ACOX1, WDR36, RRAGC, CCNT2, VDAC3,
EIF1AD, MRPS31, CLTC, PWP1, DPP9, H2AC25, PCSK1N, FBH1, IL12A, RPL38, DNAJC25-GNG10, FAAP20, ANKRD40, KNTC1, PMP22, GPRC5A, HOXB3, TRIM37, MRPL40, TMEM87A, TUBA1A, ZNF233, YIPF2, BCAT2, MICAL3,
DCTN6, PDXK, VPS25, AJUBA, PICALM, MRPL41, DMAP1, BRD2, LAMP1, HNRNPUL1, COPS7A, USP30, IFT38, ZNF569, RAC1, VPS51, EGLN2, RHOA, HAUS2, TOP6BL, HARBI1, GSTCD, TRIM46, SLBP, ATF5,
HYAL3, ZNF133, KRAS, DAB2IP, SNRPE, AAGAB, PPP2R5B, TMEM41A, LMNB1, FAM227B, SRSF1, ZFYVE1, KCNH2, NR2F6, TM2D1, HSPB6, SYNPO2, DPYSL2, PPP1R35, VARS1, SELENOH, GUSB, CHMP1A, FAR1, ZFP36,
FAM168A, ZNF629, BORCS5, CYP1A1, MPLKIP, SMG8, AFF4, DENR, COL1A1, KIFBP, ZBED11, ATAD2, ZNF793, MCAM, CDC42, USP45, ASH2L, NUF2, IZUMO4, PISD, RSRP1, TSC1, KLHDC9, SEC31A, HEATR5A,
GTF3C5, LTBP4, KDM5C, RPS8, PSMD9, RNF32, MARS1, ZMYM6, DRG2, CCDC77, MRPL16, SUGCT, LRRC1, BECN1, ITGA7, WDR13, TIMM29, KMT2A, BUD31, CTSA, PSIP1, COLGALT1, MAP3K21, FNTA, SLC15A4,
STARD3NL, HSPE1-MOB4, UBE2A, GABARAPL1, TUBB2A, ZBTB37, FXYD5, TMEM200B, ERP44, MNT, PAFAH2, WASHC2A, COQ8B, SMPD4, ZNF335, BNIP2, PHF20, HEXIM2, SEC13, DUS1L, USE1, ACAA2, CTNNA1, INVS, NUP62,
CPT1C, ETV4, MBD6, PPP1R12A, SOS1, PPP2R3C, RPS7, ADAP2, INO80B-WBP1, ACADSB, MYORG, ATP5MF, TREX1, S100A4, KPNB1, CEBPA, ST13, ENPP3, KCNIP2, EXOSC10, MARCHF6, MZT2B, NR2F1, NOTCH2NLA, MZT2A,
TMSB10, UBC, EIF4A3, UBE2L3, SIN3B, TAS1R1, CCNDBP1, SGMS1, RPS14, POLK, RITA1, SETD4, NHP2, CAPNS1, DCP1A, MAN2C1, RDX, SPTAN1, SYK, SLC24A1, WDR24, DNAH2, DPY19L4, RNF38, CNOT4,
ZNF581, CACTIN, UBA52, CPEB4, CALM3, DHDDS, DENND3, UBE2S, PRDX1, DDX54, ZKSCAN2, INO80B, PPP1R18, LZIC, ENO3, PRKAB2, FAAH, LTA4H, B4GALT5, CDCA2, PEX3, SOX8, MECR, HM13, IL4I1,
EXD3, TTC1, ASXL1, DTWD1, TMEM102, SLC27A4, ZBTB45, RPLP2, NMNAT1, KANSL3, POFUT2, RBPJ, ZNF609, BHLHE40, EDC4, TCTA, VMAC, BIRC5, RCOR1, FBXO5, NDUFA11, MAZ, CDK4, CERT1, ATXN2L,
ZNF839, RACGAP1, ACTG1, UBE2Z, LRRC59, ICE1, ATP5PD, TAGLN2, CNIH3, CALM1, NUP155, PIWIL4, OTUD7B, PHF5A, BBX, FGD6, ANKRD16, CFAP298-TCP10L, TBC1D13, NAT9, PLEKHG4B, CD2AP, BPTF, TAF3, GBA1,
ZFP28, CSPP1, SOCS1, CHCT1, IKZF5, PTPN21, C12orf76, MCF2L, PTRHD1, SPRED2, SPRY4, SVIL, GFI1B, AGBL5, MET, SYNC, SMG7, WDR11, TYMS, STAT6, CLIC4, HSPD1, RABGEF1, AP3M2, TPK1,
BEND6, DDX46, EPM2AIP1, ZER1, CCNE1, NDUFS7, ATAD3A, GATA6, TACO1, PTCD1, LRFN4, CAST, MBD2, KLHL20, PANX1, UBE3B, NFE2L1, RETREG2, CCNT1, SMARCD2, CFL1, HCFC2, RNF43, C17orf75, CENPO,
AAAS, CTNNB1, KDM5A, WEE1, PHF12, CCNL1, DCLK1, STX16, DPP8, PEPD, SMIM14, VPS72, PAXBP1, KCTD10, KDM3A, LARGE1, GFM2, KRTCAP2, REXO4, MC1R, NOP16, FRA10AC1, SLC13A4, CSNK1D, PIPOX,
VIM, GEMIN8, ANKRD28, TAF9, ARPP19, ATG13, LGALS1, RHOC, GINS3, MTF2, MYL6, PPP2CB, GLI3, IQGAP3, PNPLA7, TEFM, SH2D3A, CEP120, DLK2, IMMT, ZFP30, RABAC1, HNRNPL, ZNF181, MLH1,
STARD4, CPSF3, MRPL27, MRPL39, SNAP29, FASTKD4, ANP32B, ERLIN2, EML2, RTN4, TCF3, TOB1, DYNC2I2, RGS5, PI4KA, USP31, STMN3, AP4M1, RPL29, PLD6, WIZ, C6orf52, NCOA3, GTF2H4, COX16,
CEBPG, UNC13B, MACIR, GABPB2, RBFOX2, PDCD6IP, PINX1, PIH1D2, MICU1, BANF1, TATDN3, METTL15, WDR43, INTS14, SH2B3, CPPED1, LRP6, C1QL4, ANO8, RMI2, SOX7, NAA80, SYT7, PIK3R1, CAV1,
CHRNB1, KCTD9, CCNI, NEIL1, CUL4A, RMI1, TAMM41, ACO2, ERCC5, ARHGAP28, SFSWAP, MED23, UCKL1, ZBTB40, TOB2, SRCIN1, RANBP1, CDC42SE1, GRK6, TLCD3B, GINS1, ZCCHC2, GANC, CASC3, ZMYM1,
SLC38A12, RAB11A, LAMTOR5, ZNF165, CD9, RBSN, OSER1, RPL27, FBXW7, EIF1, TUBA1C, CAP1, CDIPT, CPAP, POLR3B, ADD2, SACK1E, BAG6, WNT10B, ZNF354A, ZNF570, CBX2, NSL1, COPS7B, NME1,
WDR31, ADD3, C6orf141, TRAF4, AP1G2, NEBL, UBE2H, LNP1, GABARAP, SEMA6A, PTGES3, S100A2, PPP1R3E, ZNF217, SERTAD3, RFX2, ARHGAP45, GOLGA3, PPT1, ARL6IP1, NSA2, RPL41, CDC42EP4, MAP2K2, GNAI3,
DNAJC25, SPACA9, CASZ1, PIDD1, SENP6, MARK1, BLOC1S1, UBTD2, CRBN, NOL9, SYCE2, GARRE1, NDUFAF6, YJU2, PNMA2, ADAM15, TMED1, CDIP1, PPP1R14C, DISC1, APOM, MIPEP, ALDOA, EXOC2, SLC41A2,
EFNB3, URM1, NME2, ZNF391, CPOX, OGG1, PPID, TSC22D4, ULBP1, SLC25A6, GNE, TTC33, RPS26, ATP5MF-PTCD1, IRF9, CNPPD1, AGA, DST, MTA2, NBPF19, TLE2, NOXA1, BRWD1, POMT1, GSE1,
TOP3B, STAT3, KATNAL1, DYRK1B, RPL37, PSMF1, STX16-NPEPL1, SLC36A1, PFN1, ETV2, PBX3, CSTPP1, STX11, PTP4A2, CIC, MPHOSPH10, ZMPSTE24, NPHS1, BRF2, PRPH, GABBR1, SSBP1, YIF1B, PAK1IP1, ANKRD12,
UQCC6, RBM28, CFAP298, MTF1, KCTD7, RRP15, IQCH, GLT8D2, GSX1, HUS1, PTPN18, EXOSC3, POLDIP3, PLEKHM1, PLIN3, TMEM242, GEMIN5, TBC1D15, LRRFIP2, DDX1, ATP6V1G2-DDX39B, TBC1D19, PROSER3, LMF2, USPL1,
PRKAA1, YKT6, ZNF621, DLEU1, CBX4, MOB3A, METTL2B, STX18, CDHR2, PRPSAP1, PKP2, HBS1L, RUVBL1, KMT2D, SCAF1, SOD2

Transcription factor: KLF7 (KLF transcription factor 7)
